microRNA set: ZBED3-AS1
Species: Homo sapiens
Database: miEAA, NPInter precursor

microRNAs (1):
hsa-mir-29c
